cystine:glutamate antiporter activity
Homo sapiens, Gene Ontology annotations

Enables the transfer of a solute or solutes from one side of a membrane to the other according to the reaction: cystine(out) + glutamate(in) = cystine(in) + glutamate(out).

Identifier: GO:0015327
Parent terms: is a sulfur amino acid transmembrane transporter activity; is a L-glutamate transmembrane transporter activity; is a antiporter activity; is a modified amino acid transmembrane transporter activity
Aspect: molecular function
Evidence codes: IBA biological aspect of ancestor; IDA direct assay; RCA reviewed computational analysis; TAS traceable author statement

Genes annotated directly (1):
- SLC7A11 (solute carrier family 7 member 11): enables, TAS PMID:10206947; IDA PMID:11417227; IDA PMID:15151999; IDA (has input N-acetyl-L-cysteinate) PMID:34120018; 5 more

Complexes and other annotated entities (1):
- XCT-4F2 heteromeric amino acid transporter complex: enables, IDA PMID:11417227
